# Tissue expression cluster 67: Testis - Mixed function

Organism: Homo sapiens
Source: Human Protein Atlas

Genes (290):
RTL9, PNLDC1, CDKL3, PCP2, ADAT1, PKNOX1, NPIPB8, ELL, ACTRT3, ING1, CEP72, CSNK1G2, USP31, REXO1, NTMT1, TMEM225B, NPIPB9, MAP1S, ENSG00000267001, SLC35E4, SRRT, PIAS2, POMT2, SAGE1, KLF17,
FZR1, EZHIP, DDX25, EFCAB11, NPAP1, WDR37, CLEC16A, ZFHX4, CT45A3, CARHSP1, DUSP15, SMG9, FKBP4, ERMARD, CPAP, EGLN2, METTL22, MRGBP, BBIP1, NAA80, GRK4, YBEY, ATG13, HMGN5, PRR19,
CATSPERG, DLGAP2, FAM181A, HYLS1, NMUR2, TDRD6, AOC2, PIK3R3, SPATC1L, C9orf50, NR2C1, TRIM71, DHH, RGPD3, SAC3D1, TEX29, FNDC7, NUTM2B, SPACA6, SYCE1, ATP23, WASHC3, IGHMBP2, ZNF628, EEF2KMT,
RHOXF1, PPEF1, LRRC75B, SNX14, LIAT1, DNHD1, FAM193A, SPINDOC, GAB4, RNF114, TBC1D3I, ZNF541, NELFE, TIGD3, CT55, DCC, CIBAR1, ERCC2, FBXL19, GFY, CCNY, PNPLA6, MFF, GGA1, CT45A1,
NCBP3, ENSG00000249773, ATXN2L, MYG1, SAMD4A, PILRB, SLC2A8, SLC22A14, SERF1A, ADAM20, SLC25A35, PPP1R35, FBXW10, STK11, RADIL, ELP5, TEX22, FOXD4L1, GCNA, RFX1, SUGP1, ZSCAN9, RPA4, SOCS7, PHKG2,
GLIPR1L2, PCDHB8, SUPT5H, CGB2, CYB5D2, HBZ, GID4, RFX4, CIMAP1D, C8orf90, TK2, NARF, TRAPPC14, ZNF688, AP2A1, KHDRBS3, NANOS3, PTDSS2, EIF4ENIF1, PLAC8L1, RANGAP1, SLX4, HSD17B3, FAM53A, ENSG00000285953,
TUT4, CEP131, AMH, PDZD9, SCCPDH, KRTAP5-9, DHX34, STARD6, TBC1D3E, ZCCHC14, ABHD1, NFKBIB, GLUD2, NPIPB6, TRAPPC12, DND1, PALS2, SLC39A3, TBC1D10B, TADA2A, HIPK4, MED25, UBE2J2, THAP8, QRICH2,
CENPS-CORT, CABLES2, RAD17, PXT1, TRIM69, TBC1D3B, ZNF213, CCDC154, DNAJC18, GKAP1, ZC3H18, SCNN1D, DHX30, C1orf159, HIC2, C22orf31, RGPD4, C16orf86, THOP1, PDPR, TP53TG5, PBX4, FAM177A1, RAD9B, SYCE2,
OTUD3, CREM, LRRC37A, GOSR2, SPACDR, SPPL2B, SURF2, MBD1, NKX2-8, GALNTL5, LMBR1L, KASH5, UPF3A, MSH4, MEX3D, KIF17, POLN, HSF2BP, STX8, STRN4, CT45A10, HUS1B, NBPF3, MAGEA12, DOT1L,
TBC1D3K, ZNF385D, PEX11G, SAYSD1, BAP1, ZNF746, ESS2, MEPCE, NUP214, FAM222B, PIAS4, CEP350, C1QL4, LKAAEAR1, ZNF574, STIP1, MEIKIN, ATP6V1E2, KLHL25, EIF5AL1, MSH5, LURAP1, TBC1D26, PLD6, ARHGAP33,
ZNF385C, BRME1, PGP, FAM220A, DCAF15, WDR97, PCYT2, WDR5, KCNH2, ZNF653, SRSF12, MEIOC, TBC1D3H, LRRCC1, MANSC4, NEK3, ZSCAN5B, SYMPK, KHSRP, CIB4, ZNF35, YPEL1, RPL39L, LOC730098, CCDC136,
GRID2, POLRMT, TPTE2, SUGP2, C3orf62, OR3A2, ARHGAP39, C6orf52, TRIM17, SPDYA, GP6, CRAMP1, FBXW5, CHTF18, FBRS
